microRNA set: 2-oxoglutarate metabolic process (GO:0006103)
Species: Rattus norvegicus
Database: miEAA, GO Annotations indirect mature

microRNAs (1):
- rno-miR-133a-3p
